Downregulation of ERBB4 signaling
Rattus norvegicus, Reactome, Enrichment Map gene sets

Identifier: 10185917
Note: members projected from human orthologs

Genes (9):
- Erbb4 (erb-b2 receptor tyrosine kinase 4)
- Itch (itchy E3 ubiquitin protein ligase)
- Nedd4 (NEDD4 E3 ubiquitin protein ligase)
- Rps27a (ribosomal protein S27a)
- Src (SRC proto-oncogene, non-receptor tyrosine kinase)
- Ubb (ubiquitin B)
- Ubbl1 (ubiquitin B like 1)
- Ubc (ubiquitin C)
- Wwp1 (WW domain containing E3 ubiquitin protein ligase 1)
